positive regulation of cardioblast proliferation
Sus scrofa, Gene Ontology annotations

Any process that activates or increases the frequency, rate or extent of cardioblast proliferation.

Identifier: GO:1905062
Synonyms: up regulation of cardioblast proliferation; up-regulation of cardioblast proliferation; upregulation of cardioblast proliferation
Parent terms: is a regulation of cardioblast proliferation; is a positive regulation of cell proliferation involved in heart morphogenesis
Regulates: positively regulates cardioblast proliferation
Aspect: biological process
Evidence codes: IEA electronic annotation

Genes annotated directly (1):
- PIM1 (Pim-1 proto-oncogene, serine/threonine kinase): involved in, IEA
